Gene set: BL2605 (PPARGC1B)
Species: Homo sapiens
Database: Harmonizome dataset NURSA Protein Complexes
Set type: protein complex
Association: protein-protein complex associations by identification of protein in complex recovered using IP-MS
Measurement: protein complex by immuno-precipitation followed by mass spectrometry

Genes (45):
SNX29, CCAR2, AHNAK, TUBA1C, LMNA, HSP90AB1, DLST, TFG, TOP2A, RUVBL1, HSPA5, ASPH, HSPB1, APOE, TRIM21, NEXN, GTF2I, PCBP1, EEF1A1, TUBB4B, NUMA1, COIL, MUCL1, DCD, CPSF7,
HSPA8, UBQLN1, EEF1G, GTF3C4, GTF3C1, HSPA1A, GTF3C3, CCDC106, TUBB, RBBP4, CLCF1, S100A7, RAVER1, CALML5, RUVBL2, HNRNPK, GTF3C2, HRNR, GTF3C5, PCMT1
